# nicotinamide-nucleotide adenylyltransferase activity

Organism: Pseudomonas aeruginosa PAO1
Source: Gene Ontology annotations
Aspect: molecular function
Evidence codes: IBA biological aspect of ancestor

Catalysis of the reaction: beta-nicotinamide D-ribonucleotide + ATP + H+ = diphosphate + NAD+.

Genes annotated directly (2):
- nadD (nicotinic acid mononucleotide adenylyltransferase): enables, IBA
- PA1957 (hypothetical protein): enables, IBA

Identifier: GO:0000309
Synonyms: ATP:nicotinamide-nucleotide adenylyltransferase activity
Parent terms: is a adenylyltransferase activity
